RAI14 (Homo sapiens): relations recorded in curated interaction databases

RAI14 interacts with ACE2 (BioGRID) [PMID 34709727]; ACTB (IntAct/BioGRID) [PMID 26496610]; ACTC1 (BioGRID) [PMID 30890647]; AHCY (IntAct) [PMID 28877994]; AIPL1 (BioGRID) [PMID 33961781]; ANKRD50 (BioGRID) [PMID 33961781]; ANLN (IntAct/BioGRID) [PMID 26496610, 31586073]; ARHGAP24 (BioGRID) [PMID 36168627]; ARL13B (BioGRID) [PMID 35844135]; ARL14 (BioGRID) [PMID 35844135]; BAP1 (BioGRID) [PMID 35446349]; BCAR1 (IntAct) [PMID 28007913]; BMI1 (IntAct) [PMID 34316702]; BRF1 (BioGRID) [PMID 30413534]; BTF3 (BioGRID) [PMID 33644029]; BTRC (IntAct/BioGRID) [PMID 28514442]; C11orf52 (BioGRID) [PMID 34079125]; CALD1 (BioGRID) [PMID 35271311]; CALM1 (BioGRID) [PMID 35271311]; CALM2 (BioGRID) [PMID 35271311]; CALM3 (BioGRID) [PMID 35271311]; CAPZA2 (IntAct/BioGRID) [PMID 26496610]; CAPZB (BioGRID) [PMID 35271311]; CAV1 (BioGRID) [PMID 34079125]; CAV3 (IntAct/BioGRID) [PMID 28514442, 33961781].
RAI14 interacts with CCDC61 (IntAct) [PMID 31789463]; CCNF (BioGRID) [PMID 36114006]; CDC42 (BioGRID) [PMID 31871319]; CDH1 (BioGRID) [PMID 25468996]; CDK2 (IntAct/BioGRID) [PMID 26496610]; CEP63 (IntAct) [PMID 35709258]; CFH (BioGRID) [PMID 34943047]; CFTR (IntAct) [PMID 29924966, 36012204]; CGAS (BioGRID) [PMID 30471916]; CHEK2 (IntAct/BioGRID) [PMID 34591612]; CHMP4B (BioGRID) [PMID 31586073]; CHMP4C (BioGRID) [PMID 31586073]; CIT (BioGRID) [PMID 31586073]; CTBP1 (IntAct) [PMID 31041561]; CTTN (IntAct/BioGRID) [PMID 28877994, 35271311]; CUL4A (BioGRID) [PMID 32235678]; CXCL6 (BioGRID) [PMID 33961781]; DBN1 (IntAct/BioGRID) [PMID 26496610]; DDX39B (BioGRID) [PMID 27684187]; DOT1L (BioGRID) [PMID 35850772]; DPM2 (BioGRID) [PMID 33961781]; DYRK1A (BioGRID) [PMID 30979931]; ECT2 (BioGRID) [PMID 31586073]; EGFR (IntAct/BioGRID) [PMID 35384245]; ERLEC1 (BioGRID) [PMID 33961781].
RAI14 interacts with ESR1 (IntAct/BioGRID) [PMID 31527615]; ESR2 (BioGRID) [PMID 29509190]; EZR (IntAct/BioGRID) [PMID 29568061, 34079125]; FBXO25 (BioGRID) [PMID 20473970]; FBXW7 (BioGRID) [PMID 33658012]; FEZ1 (BioGRID/HPRD) [PMID 16484223]; FEZ2 (BioGRID) [PMID 16484223]; FGD5 (BioGRID) [PMID 33762435]; FGFR1 (IntAct/BioGRID) [PMID 35384245]; FLNA (IntAct/BioGRID) [PMID 26496610]; FLOT1 (BioGRID) [PMID 34079125]; FOS (IntAct/BioGRID) [PMID 35140242]; FURIN (BioGRID) [PMID 33961781]; GAGE5 (BioGRID) [PMID 33961781]; GLDC (BioGRID) [PMID 34244482]; GRB2 (IntAct) [PMID 12577067]; H1-1 (IntAct/BioGRID) [PMID 30021884]; HDAC1 (BioGRID) [PMID 34709266]; HDLBP (BioGRID) [PMID 36244648]; HNRNPL (BioGRID) [PMID 28611215]; HSPA1A (BioGRID) [PMID 32687490]; HSPA1B (BioGRID) [PMID 32687490]; HSPA5 (BioGRID) [PMID 36042349]; HSPA7 (BioGRID) [PMID 32687490]; HSPA8 (BioGRID) [PMID 32687490].
RAI14 interacts with HULC (BioGRID) [PMID 32572027]; IFI16 (BioGRID) [PMID 33961781]; IQGAP1 (IntAct/BioGRID) [PMID 26496610]; ISG15 (BioGRID) [PMID 33024031]; ITSN1 (BioGRID) [PMID 22558309]; JPH3 (BioGRID) [PMID 33961781]; KCNJ2 (IntAct) [PMID 32541000]; KCNK3 (IntAct) [PMID 36012204]; KDM1A (BioGRID) [PMID 34709266]; KIF14 (BioGRID) [PMID 31586073]; KIF20A (BioGRID) [PMID 31586073]; KIF23 (BioGRID) [PMID 31586073]; KRAS (BioGRID) [PMID 34079125]; KRT38 (BioGRID) [PMID 33961781]; KXD1 (BioGRID) [PMID 33961781]; L1TD1 (IntAct) [PMID 25702638]; LAMP1 (IntAct/BioGRID) [PMID 29568061]; LCK (BioGRID) [PMID 34079125]; LIMA1 (IntAct/BioGRID) [PMID 26496610]; LRRK2 (BioGRID) [PMID 20876399]; LRSAM1 (BioGRID) [PMID 33961781]; LTK (IntAct/BioGRID) [PMID 35384245]; LYN (BioGRID) [PMID 34079125]; MALL (BioGRID) [PMID 33961781]; MAP3K3 (IntAct) [PMID 14743216].
RAI14 interacts with MARCKS (BioGRID) [PMID 30942445, 34079125]; MDC1 (BioGRID) [PMID 22990118]; MED4 (IntAct/BioGRID) [PMID 25281560]; MTMR10 (BioGRID) [PMID 33961781]; MYC (BioGRID) [PMID 29467282, 35013218]; MYH9 (IntAct/BioGRID) [PMID 26496610]; MYO18A (IntAct/BioGRID) [PMID 26496610]; MYO19 (IntAct/BioGRID) [PMID 26496610]; MYO1C (IntAct/BioGRID) [PMID 26496610]; MYO5C (IntAct/BioGRID) [PMID 26496610]; NAA40 (BioGRID) [PMID 33916271]; NAPA (IntAct) [PMID 28877994]; NAPG (IntAct) [PMID 28877994]; NBR1 (BioGRID) [PMID 33545068]; NDN (IntAct/BioGRID) [PMID 32529326]; NECAB1 (IntAct/BioGRID) [PMID 28514442]; NEDD9 (IntAct) [PMID 20360068]; NRP1 (BioGRID) [PMID 34709727]; NUAK1 (IntAct/BioGRID) [PMID 32707033]; NUAK2 (IntAct/BioGRID) [PMID 32707033]; NUDCD2 (BioGRID) [PMID 32665550]; OCLN (BioGRID) [PMID 34079125]; PACSIN1 (IntAct/BioGRID) [PMID 28514442, 33961781]; PACSIN2 (IntAct/BioGRID) [PMID 28514442, 33961781, 35271311]; PACSIN3 (IntAct/BioGRID) [PMID 28514442, 35271311].
RAI14 interacts with PAN2 (BioGRID) [PMID 23398456]; PARP16 (IntAct/BioGRID) [PMID 26186194, 28514442, 33961781]; PCBP1 (BioGRID) [PMID 35102251]; PDLIM7 (IntAct/BioGRID) [PMID 26496610]; PHF21A (BioGRID) [PMID 34709266]; PHGDH (IntAct) [PMID 28877994]; PHLPP1 (BioGRID) [PMID 33397691]; PIK3R2 (IntAct) [PMID 28169297]; PINK1 (BioGRID) [PMID 31300519]; PLEKHA4 (BioGRID) [PMID 31091453]; PLEKHA7 (IntAct) [PMID 28877994]; PLK1 (IntAct/BioGRID) [PMID 25659891, 26186194, 28514442, 32707033, 33961781]; PPP1CB (IntAct/BioGRID) [PMID 26496610, 27880917, 28330616]; PPP1CC (IntAct/BioGRID) [PMID 26496610, 30344098]; PPP1R12A (IntAct/BioGRID) [PMID 28330616]; PRC1 (BioGRID) [PMID 31586073]; PRKAR1B (BioGRID) [PMID 33961781]; PSMC3 (IntAct/BioGRID) [PMID 26186194, 28514442, 33961781]; PSMD9 (BioGRID) [PMID 33961781, 35271311]; PTP4A3 (BioGRID) [PMID 33961781]; PTPN11 (IntAct) [PMID 35384245]; RAB11A (BioGRID) [PMID 34079125, 37232246]; RAB25 (BioGRID) [PMID 37232246]; RAB35 (BioGRID) [PMID 34079125]; RAB5A (BioGRID) [PMID 34079125].
RAI14 interacts with RAB7A (BioGRID) [PMID 34432599]; RAC1 (BioGRID) [PMID 31871319]; RAC3 (BioGRID) [PMID 31871319]; RAF1 (BioGRID) [PMID 36244648]; RBX1 (BioGRID) [PMID 33961781]; RCOR1 (BioGRID) [PMID 34709266]; RDX (BioGRID) [PMID 34079125]; RHBDF2 (BioGRID) [PMID 31177093]; RHOA (BioGRID) [PMID 31871319]; RHOB (BioGRID) [PMID 31871319, 34079125]; RHOD (BioGRID) [PMID 31871319]; RHOF (BioGRID) [PMID 31871319]; RHOG (BioGRID) [PMID 31871319]; RHOH (BioGRID) [PMID 31871319]; RHOJ (BioGRID) [PMID 31871319]; RHOQ (BioGRID) [PMID 31871319]; RHOU (BioGRID) [PMID 31871319]; RIGI (IntAct/BioGRID) [PMID 21903422]; RIPK3 (IntAct) [PMID 14743216]; RND1 (BioGRID) [PMID 30797814, 31871319]; RNF138 (BioGRID) [PMID 27684187]; RNF168 (BioGRID) [PMID 27558965]; RNF38 (BioGRID) [PMID 35568845]; RPA1 (BioGRID) [PMID 24332808]; RPA2 (BioGRID) [PMID 24332808].
RAI14 interacts with RPA3 (BioGRID) [PMID 24332808]; RPGRIP1L (IntAct/BioGRID) [PMID 26638075, 27173435]; RPN1 (IntAct) [PMID 28877994]; RPN2 (BioGRID) [PMID 36168628]; RPRD1B (IntAct) [PMID 28877994]; RPSA (IntAct) [PMID 28877994]; RRBP1 (IntAct) [PMID 28877994]; RSPRY1 (IntAct) [PMID 28877994]; SAA1 (BioGRID) [PMID 33961781]; SAFB (IntAct) [PMID 28877994]; SDC4 (IntAct) [PMID 28877994]; SEC13 (IntAct) [PMID 28877994]; SEC23A (IntAct) [PMID 28877994]; SEC23B (IntAct) [PMID 28877994]; SEC24C (IntAct) [PMID 28877994]; SEH1L (IntAct) [PMID 28877994]; SEMA7A (IntAct) [PMID 28877994]; SEPHS1 (IntAct) [PMID 28877994]; SEPTIN2 (IntAct) [PMID 28877994]; SEPTIN7 (IntAct) [PMID 28877994]; SEPTIN9 (BioGRID) [PMID 34079125]; SERPINH1 (IntAct) [PMID 28877994]; SET (IntAct) [PMID 28877994]; SETD1A (IntAct) [PMID 28877994]; SF1 (IntAct) [PMID 28877994].
RAI14 interacts with SFPQ (IntAct) [PMID 28877994]; SGF29 (IntAct) [PMID 28877994]; SGTA (IntAct) [PMID 28877994]; SH3BGRL (BioGRID) [PMID 33961781]; SH3GL1 (IntAct) [PMID 28877994]; SH3KBP1 (IntAct) [PMID 28877994]; SHKBP1 (IntAct) [PMID 28877994]; SIPA1L3 (IntAct) [PMID 28877994]; SLBP (IntAct) [PMID 28877994]; SLFN11 (BioGRID) [PMID 33863777]; SLITRK2 (BioGRID) [PMID 33961781]; SMN1 (IntAct) [PMID 28877994]; SMN2 (IntAct) [PMID 28877994]; SMTN (IntAct) [PMID 28877994]; SNRNP70 (IntAct/BioGRID) [PMID 28877994, 29802200]; SNW1 (IntAct) [PMID 28877994]; SNX9 (IntAct) [PMID 28877994]; SORBS1 (IntAct) [PMID 28877994]; SORBS2 (IntAct) [PMID 28877994]; SOX2 (BioGRID) [PMID 21280222]; SPINT1 (IntAct) [PMID 28877994]; SPTAN1 (IntAct) [PMID 28877994]; SPTBN1 (IntAct) [PMID 28877994]; SQSTM1 (IntAct/BioGRID) [PMID 28877994, 30581152]; SRC (IntAct) [PMID 28877994].
RAI14 interacts with SRRM2 (IntAct) [PMID 28877994]; SRRT (IntAct) [PMID 28877994]; SSR1 (IntAct) [PMID 28877994]; STAMBP (BioGRID) [PMID 36434041]; STOML2 (IntAct) [PMID 28877994]; STON2 (IntAct) [PMID 28877994]; STX4 (BioGRID) [PMID 34079125]; STX6 (BioGRID) [PMID 34079125]; STX7 (BioGRID) [PMID 34079125]; SYNPO (IntAct/BioGRID) [PMID 26496610]; TCP10L3 (BioGRID) [PMID 33961781]; TEDC2 (BioGRID) [PMID 33961781]; TEX56P (BioGRID) [PMID 33961781]; TFCP2 (BioGRID) [PMID 31501420]; TMEM17 (IntAct/BioGRID) [PMID 26638075]; TMSB4Y (BioGRID) [PMID 33961781]; TNF (BioGRID) [PMID 27545878]; TPX2 (BioGRID) [PMID 33961781]; TRIM25 (BioGRID) [PMID 29117863]; TRIM67 (BioGRID) [PMID 36215168]; TRIOBP (BioGRID) [PMID 26344197, 33961781]; TTC3 (IntAct) [PMID 35914814]; UBE2O (BioGRID) [PMID 36273042]; UBE2V2 (BioGRID) [PMID 33961781]; UBQLN1 (BioGRID) [PMID 33277362].
RAI14 interacts with UQCR11 (BioGRID) [PMID 33961781]; USP14 (BioGRID) [PMID 30425250]; USP7 (BioGRID) [PMID 36243803]; VAPA (IntAct/BioGRID) [PMID 28514442, 33961781]; VAPB (IntAct/BioGRID) [PMID 28514442, 33961781]; VDAC1 (IntAct/BioGRID) [PMID 30021884]; VPS26A (IntAct/BioGRID) [PMID 26496610]; VTN (IntAct/BioGRID) [PMID 28514442, 33961781]; YAP1 (BioGRID) [PMID 31501420]; YWHAB (IntAct/BioGRID/HPRD) [PMID 15324660, 17353931, 28514442, 33961781, 35271311]; YWHAE (BioGRID) [PMID 35271311]; YWHAG (IntAct/BioGRID/HPRD) [PMID 15324660, 17353931, 28514442, 33961781, 35271311, 36931259]; YWHAH (IntAct/BioGRID) [PMID 28514442, 33961781, 35271311, 36931259]; YWHAQ (IntAct/BioGRID/HPRD) [PMID 15324660, 17353931, 28514442, 33961781, 35271311]; YWHAZ (IntAct/BioGRID) [PMID 15161933, 17353931, 28514442, 33961781, 35271311]; ZBTB18 (IntAct) [PMID 35800763]; ZDHHC5 (IntAct) [PMID 31402609]; ZFP41 (IntAct/BioGRID) [PMID 26186194, 28514442]; ZFPL1 (BioGRID) [PMID 34079125]; ZNF746 (BioGRID) [PMID 25315684].